Organism: Mus musculus
Source: miEAA, miRTarBase mature

microRNAs (4):
mmu-miR-466d-5p, mmu-miR-466i-5p, mmu-miR-466k, mmu-miR-466l-5p

microRNA set: Prss42
